Organism: Sus scrofa
Source: Gene Ontology annotations
Aspect: cellular component
Evidence codes: IBA biological aspect of ancestor; IEA electronic annotation

Genes annotated directly (4):
- CNOT1: part of, IEA; IBA
- CNOT2: part of, IEA
- CNOT3: part of, IEA; IBA
- CNOT9: part of, IBA

GO term: CCR4-NOT core complex
The core of the CCR4-NOT complex. In Saccharomyces the CCR4-NOT core complex comprises Ccr4p, Caf1p, Caf40p, Caf130p, Not1p, Not2p, Not3p, Not4p, and Not5p.
Identifier: GO:0030015
Parent terms: is a intracellular protein-containing complex; part of CCR4-NOT complex
